GO term: sterol O-acyltransferase activity
Species: Drosophila melanogaster
Database: Gene Ontology annotations
Description: Catalysis of the reaction: a long-chain fatty acyl-CoA + a sterol = a sterol ester + CoA.
Identifier: GO:0004772
Parent terms: is a acyltransferase activity, transferring groups other than amino-acyl groups
Child terms with annotated genes: cholesterol O-acyltransferase activity (1)
Aspect: molecular function
Evidence codes: IEA electronic annotation

Genes annotated directly (1):
- CG8112 (uncharacterized protein): enables, IEA
